Set: G-protein coupled receptor binding (GO:0001664)
Species: Caenorhabditis elegans
Database: WormEnrichr library GO Molecular Function GeneRIF
Set type: genes linked to the term through PubMed papers that mention both

Genes (12):
- amx-2 (monoamine oxidase)
- dat-1 (Sodium-dependent dopamine transporter)
- dop-1 (Dopamine receptor 1)
- dop-3 (Dopamine receptor 3)
- eri-1 (3'-5' exonuclease eri-1)
- gbb-1 (G-protein coupled receptors family 3 profile domain-containing protein;Gamma-aminobutyric acid type B receptor subunit 1)
- glb-33 (G-protein coupled receptors family 1 profile domain-containing protein)
- grk-2 (G protein-coupled receptor kinase 2)
- nca-2 (Ion transport domain-containing protein)
- npr-1 (Neuropeptide receptor npr-1)
- npr-2 (G-protein coupled receptors family 1 profile domain-containing protein)
- prmt-5 (Protein arginine N-methyltransferase 5)
